estradiol 17-beta-dehydrogenase [NAD(P)] activity (GO:0004303)
Homo sapiens, miEAA, GO Annotations indirect mature

microRNAs (17):
- hsa-miR-142-3p
- hsa-miR-1-3p
- hsa-miR-34a-5p
- hsa-miR-296-3p
- hsa-miR-16-5p
- hsa-miR-877-3p
- hsa-miR-26b-5p
- hsa-miR-335-5p
- hsa-miR-324-5p
- hsa-miR-320a-3p
- hsa-miR-484
- hsa-miR-124-3p
- hsa-miR-155-5p
- hsa-miR-92a-3p
- hsa-miR-196b-5p
- hsa-miR-210-3p
- hsa-miR-518c-3p
